# RFX4 (regulatory factor X4)

Organism: Homo sapiens
Source: ChEA3 tissue library, all tissues
Content: genes co-expressed with the factor in samples of this tissue

Co-expressed genes (300):
RP1-172N19.1 CCDC180 RFTN2 CDIPTOSP C16orf82 CST13P CATSPERZ CXorf51B GS1-259H13.13 TUBA3C SLC1A3 GPM6B RP11-322N21.2 FAM236A TPTE ADAM7 PPP1R2B TRPC5OS CDO1 TSSK1B RP11-1223D19.1 TUBA3D H3-4 CT62 CCDC179
RNASE11 TUBA3E RP11-402G3.3 RP5-937E21.8 H2BC1 TPTE2P2 TTYH1 XX-FW81066F1.2 AC008132.13 PTPRZ1 NLRP14 CMTM2 RP5-905H7.10 SNCAIP SEMA5B OFD1P6Y GARIN4 NBPF5P C3orf70 CCDC196 RP11-119J18.1 TP53TG3 RBMXL2 RP11-215A19.2 ADAD2
TCF12 AL450992.6 H2AC1 AC010980.2 BCHE AC108938.5 FAM238A TMEM247 NPAS3 ASRGL1 BMS1P7 CCDC197 HEPN1 FGFBP3 QKI SPEM1 ANTXRL PTN LIAT1 PON2 AC090958.5 RP11-1221G12.2 SALL3 RFX3 CFAP99
PTPRD FZD3 PCDH18 JAM2 NTRK2 SRGAP3 ANKRD62P1 DRC11L ITGB8 PPP1R2P10 IGDCC4 RPL35AP26 OR1F12P POM121L9P CDH2 OAZ3 FAM181A RP11-508N22.9 TCF4 RP11-402P6.9 MEGF10 PHYHIPL CR848007.2 HMGCS1 RGMA
ADGRB3 SPATA8 SYT11 FER1L5 EDNRB MAPK1IP1L DCAF8L2 CCDC200 SOX2 CRISPLD1 VANGL2 KIF1B FAM238B CKB CCND2 ZP3RP POU3F2 PI15 RP11-248C1.3 MAP2 RP11-402G3.5 FABP7 SLC35F1 FBXO24 OR4N2
SMURF2P1 ATP1B2 CSNK1G1 NUPR2 SOX9 SLITRK2 RBMY1A1 CHD7 NCAN SEPTIN7 ADAM6 TMEM47 GUSBP8 MAGED1 RP11-408E5.4 NBPF1 PFN2 MID1 KIAA1958 RP11-195F19.5 TSGA10IP RP11-249L12.1 SPATA6 RP11-402P6.13 WSCD1
KIZ ZBTB20 DEFB109D NR2F1 RP11-23J9.7 TRIM9 CNN3 RP11-146B14.1 GDPD2 SPAG16 TTC6 NLGN3 POU3F4 RFPL3S AKAP17BP TMEM98 ABAT LRRC4C RP11-526A4.1 TEX13C DBX2 PDE7B ARHGAP21 EPHB1 KLHL4
NHSL1 DTNA JAKMIP2 CCDC192 DOK5 PDXDC1 NPY2R CRB1 POU3F3 FAM181B IFT38 DPYSL2 OTUD7A LIX1 SCHIP1 FAM187A KLHDC8A RP11-844P9.2 IFT81 TSPAN3 LIPG EPHB2 CTNND2 POLR1HASP MISFA
ATP1A2 ILDR2 LRP4 CREB5 FAT3 PPP1R2 CDRT15 ZNF677 NFIA HNRNPDL ELOVL2 RP11-343C2.9 ACKR5 CBX5 RP11-216N14.5 HES1 BMS1P2 ETV1 DNM1P51 SNX18P2 SPAG9 RP11-122L4.2 ARNT2 NBPF6 TP53TG3C
MARCKS SCN1A PARGP1 ACR ANKFN1 NKAIN3 LHFPL6 CNTFR VEPH1 UBE2L5 FAM229B LDLRAD3 AC096579.13 MAGED4B SLIT2 ANKRD20A5P HMGB1P41 NRCAM DCLK2 MLC1 SCD5 MCHR2 APC RP11-58C22.1 LRRC77P
BRINP3 SOX1 SORCS1 MAPK10 RP11-250H24.2 RP11-213G2.1 ALLC PMP2 MTND5P1 SETBP1 POTEB3 C6orf118 SDK2 TSPAN11 AKNAD1 TEX26 UBXN8 SOX21 SCRG1 GAPDHS BOC FXYD6 MAGED2 S100B ADGRL3
EFL1P1 NKAIN4 NTN1 SEPTIN2 ZEB1 KIF21A ODF2 CA14 PCDH19 ADCYAP1R1 RCN2 FEZ1 MIR9-1HG NTMT2 RP11-369J21.13 GLI3 GAS2L3 GS1-600G8.4 RND2 DCLK1 ATXN3L CLEC12B TPM3P9 CXorf49 CXorf49B
